CELL TYPE CANCER
Homo sapiens, Enrichr library Jensen DISEASES Curated 2025

Set type: genes associated with a disease
Resource: http://diseases.jensenlab.org/

Genes (85):
BAP1, ARAF, BRCA2, ACTG1, EGFR, PIK3CA, OCA2, PEG3, CALCA, GNAS, APOA4, CDKN2A, APOE, SAA2, PTPN3, APCS, PLA2G6, TYR, FGFR2, MET, NDC80, RNF43, CDK6, ASIP, NF1,
TERT, FUS, SLC2A4, NRAS, MITF, SMAD4, MTAP, TYRP1, ERBB3, TPCN2, KITLG, MYH7B, ARID1A, KRAS, ROBO2, XRCC3, ABCB7, NOTCH1, KMT2C, PIGU, FLI1, IDH1, RADIL, HRAS, SLC45A2,
LGALS7, CDK4, CASP8, ETV1, TP53, RB1, CDK10, HERC2, MC1R, CDC73, ETV4, TSC1, POT1, PTEN, SAA1, BRCA1, BRAF, CALCB, IRF4, CHGB, ERG, PBRM1, ATM, KRT14, ACTB,
MX2, EWSR1, PCDHA13, EGF, KRT5, KRT1, IDH2, LAMA2, FEV, FAT1
